C1orf174 (Homo sapiens): relations recorded in curated interaction databases

C1orf174 interacts with AHCYL1 (BioGRID) [PMID 33961781]; AHCYL2 (BioGRID) [PMID 33961781]; AKT1 (BioGRID) [PMID 34941261]; APP (BioGRID) [PMID 21832049]; BLVRA (BioGRID) [PMID 33961781]; BRD3 (BioGRID) [PMID 30554943]; CBX5 (BioGRID) [PMID 33961781]; COPS6 (IntAct/BioGRID/HPRD) [PMID 16169070]; DDX39A (BioGRID) [PMID 32393512]; DIS3 (BioGRID) [PMID 33961781]; EEF1G (IntAct/BioGRID/HPRD) [PMID 16169070]; EGLN3 (BioGRID) [PMID 33961781]; ELAVL1 (BioGRID) [PMID 19322201]; ESR2 (BioGRID) [PMID 29509190]; GOLM1 (IntAct/BioGRID/HPRD) [PMID 16169070]; H2AC11 (BioGRID) [PMID 33961781]; H2AC13 (BioGRID) [PMID 33961781]; H2AC15 (BioGRID) [PMID 33961781]; H2AC16 (BioGRID) [PMID 33961781]; H2AC17 (BioGRID) [PMID 33961781]; H2AC21 (BioGRID) [PMID 33961781]; H2AX (BioGRID) [PMID 33961781]; H2BC10 (BioGRID) [PMID 34079125]; H2BC4 (BioGRID) [PMID 34079125]; H2BC6 (BioGRID) [PMID 34079125].
C1orf174 interacts with H2BC7 (BioGRID) [PMID 34079125]; H2BC8 (BioGRID) [PMID 34079125]; H3-7 (BioGRID) [PMID 33961781]; H3C1 (IntAct/BioGRID) [PMID 29568061]; H3C10 (IntAct/BioGRID) [PMID 29568061]; H3C11 (IntAct/BioGRID) [PMID 29568061]; H3C12 (IntAct/BioGRID) [PMID 29568061]; H3C2 (IntAct/BioGRID) [PMID 29568061]; H3C3 (IntAct/BioGRID) [PMID 29568061]; H3C4 (IntAct/BioGRID) [PMID 29568061]; H3C6 (IntAct/BioGRID) [PMID 29568061]; H3C7 (IntAct/BioGRID) [PMID 29568061]; H3C8 (IntAct/BioGRID) [PMID 29568061]; H4C1 (BioGRID) [PMID 30804502]; H4C11 (BioGRID) [PMID 30804502]; H4C12 (BioGRID) [PMID 30804502]; H4C13 (BioGRID) [PMID 30804502]; H4C14 (BioGRID) [PMID 30804502]; H4C15 (BioGRID) [PMID 30804502]; H4C16 (BioGRID) [PMID 30804502]; H4C2 (BioGRID) [PMID 30804502]; H4C3 (BioGRID) [PMID 30804502]; H4C4 (BioGRID) [PMID 30804502]; H4C5 (BioGRID) [PMID 30804502]; H4C6 (BioGRID) [PMID 30804502].
C1orf174 interacts with H4C8 (BioGRID) [PMID 30804502]; H4C9 (BioGRID) [PMID 30804502]; HDLBP (BioGRID) [PMID 36244648]; IKZF1 (IntAct/BioGRID) [PMID 25416956, 31515488, 32296183]; KAT5 (IntAct/BioGRID/HPRD) [PMID 16169070]; KLK3 (BioGRID) [PMID 33961781]; LIN7C (BioGRID) [PMID 33961781]; MACROH2A1 (BioGRID) [PMID 33961781]; MEOX2 (BioGRID) [PMID 32296183]; MYH9 (IntAct/BioGRID) [PMID 30021884]; PALS2 (BioGRID) [PMID 33961781]; PARP2 (BioGRID) [PMID 33961781]; PDIK1L (IntAct/BioGRID) [PMID 25416956, 28514442, 32296183, 32707033, 33961781]; PRTN3 (BioGRID) [PMID 33961781]; RAF1 (BioGRID) [PMID 36244648]; RECQL4 (BioGRID) [PMID 29229926]; RIOX2 (BioGRID) [PMID 33961781]; SRPK2 (IntAct) [PMID 23602568]; STK35 (IntAct/BioGRID) [PMID 28514442, 32707033, 33961781]; TERF2IP (IntAct/BioGRID) [PMID 21044950]; TPK1 (BioGRID) [PMID 33961781]; XPC (BioGRID) [PMID 33961781]; XPO1 (BioGRID) [PMID 26673895]; ZC3H8 (BioGRID) [PMID 35831314]; ZRANB1 (BioGRID) [PMID 35944360].